Organism: Caenorhabditis elegans
Source: WormEnrichr library Coexpression Predicted GO Cellular Component 2018
Set type: genes predicted for the term from their co-expression with genes already linked to it

Genes (199):
twk-34, exc-15, ets-9, pgm-2, pcp-3, acox-1.5, gcst-1, dod-19, tmem-135, pgp-9, F35E12.6, lec-4, alh-8, mxl-3, ech-7, pcp-2, pqn-24, sulp-7, dhs-3, nlt-1, Y38F2AR.12, lec-8, F54D5.7, hmit-1.1, mdh-1,
eppl-1, obr-1, pck-2, psd-1, ets-4, bcf-1, dhs-28, glc-1, C34H4.1, pho-1, cpz-2, ctsa-3.1, pacs-1, cpr-3, glna-1, acox-1.6, vha-4, lon-1, C29F3.7, sulp-2, vha-6, ctl-2, aagr-1, cpr-6, cld-9,
got-1.2, acox-1.4, Y12A6A.1, C15B12.1, Y51A2D.13, fce-1, slc-28.1, rme-1, pmt-1, best-21, hpo-6, vha-16, sma-10, cpr-1, lec-5, F32H5.1, Y51B9A.9, R09F10.1, ldp-1, bar-1, hizr-1, F25E2.3, hmit-1.3, elo-1, smp-2,
aagr-2, fat-6, C34H4.2, R11F4.1, mpk-2, ZK1290.5, Y105C5A.24, asp-4, Y32F6B.1, acly-1, txt-11, kmo-1, pcp-4, nhr-8, tsp-10, best-14, lys-1, C18B2.5, ipla-1, F53C11.1, haf-4, asm-3, ncr-1, gpd-3, hacl-1,
asm-2, gstk-1, cpr-4, C04E12.4, F54E2.1, R07E3.1, R31.2, ctl-1, vha-11, aman-3, atn-1, T19D12.4, cpl-1, F09G2.1, H20E11.3, ctsa-2, F56F10.1, argn-1, csq-1, adah-1, ifb-2, best-7, gta-1, tpi-1, tba-4,
maoc-1, fut-1, Y16B4A.2, cpz-1, clh-1, nhr-80, pqm-1, lipl-1, cpr-9, F35E12.10, klf-1, nep-17, rhr-1, bgal-2, irg-8, tba-7, gas-1, nep-22, C26B9.5, aco-2, Y70G10A.3, C26C6.9, bckd-1B, haf-9, itr-1,
dcar-1, K08D8.6, daf-22, B0252.1, tag-10, gst-42, tsp-1, R102.4, anmt-3, elo-5, tsp-2, pgm-1, sgk-1, mans-2, F11F1.1, trak-1, cpr-5, gpd-2, C53B4.3, bcat-1, gldc-1, npr-28, kgb-2, C14C11.4, asp-3,
D2030.2, F35F10.1, hpd-1, prx-13, K02D10.1, fshr-1, Y40H7A.10, ges-1, best-5, sir-2.2, nuc-1, dgat-2, acl-7, H20E11.1, sulp-8, smd-1, elo-6, elo-2, lin-18, fard-1, tre-3, amt-4, C18H7.11, nstp-2

Gene set: lysosome (GO:0005764)
